Organism: Homo sapiens
Source: Harmonizome dataset GeneSigDB Published Gene Signatures
Set type: PubMedID
Association: gene-PubMedID associations by PubMedID of publication reporting gene signature
Measurement: association by data aggregation

Genes (24):
MIR103A1, MIR107, MIR130A, MIR134, MIR191, MIR25, MIR26B, MIR29B1, MIR302C, MIR373, MIR491, MIR502, MIR503, MIR513A1, MIR557, MIR564, MIR574, MIR638, MIR663A, MIR93, MIRLET7A1, MIRLET7D, MIRLET7E, MIRLET7G

Set: 20068076-SuppTable10
Study: PMID:20068076
Link: http://genesigdb.org/genesigdb/signaturedetail.jsp?signatureId=20068076-SuppTable10
